Phenotype: chemical compound accumulation: increased (fluconazole)
Species: Nakaseomyces glabratus CBS 138
Database: Candida Genome Database phenotype annotations
Parent terms: is a chemical compound accumulation: increased

Genes whose perturbation gives this phenotype (1):
- CDR1 (pleiotropic drug resistance family ABC transporter): null, haploid, classical genetics PMID:10543759
